developmental and epileptic encephalopathy 6B
Rattus norvegicus, Rat Genome Database disease ontology annotations

A developmental and epileptic encephalopathy characterized by early-infantile seizure onset, profoundly impaired intellectual development, and a hyperkinetic movement disorder that has material basis in heterozygous mutation in the SCN1A gene on chromosome 2q24.

Identifier: DOID:0070379
Synonyms: DEE6B; developmental and epileptic encephalopathy 6B, non-Dravet
Parent terms: is a autosomal dominant disease; is a developmental and epileptic encephalopathy
Evidence codes: ISO sequence orthology

Genes annotated directly (1):
- Scn1a (sodium voltage-gated channel alpha subunit 1): ISO from OMIM; ISO from ClinVar PMID:11254445
